# generalized neonatal hypotonia

Organism: Homo sapiens
Source: Harmonizome dataset HPO Gene-Disease Associations
Set type: phenotype
Association: gene-phenotype associations by mapping disease genes to disease phenotypes
Measurement: association by data aggregation

Muscular hypotonia (abnormally low muscle tone) manifesting in the neonatal period and affecting the entire musculature. (Human Phenotype Ontology, HP_0008935)

Genes (7):
PEX10, PEX12, PEX16, PEX2, PEX26, PEX3, PEX6

Link: http://compbio.charite.de/hpoweb/showterm?id=HP:0008935
